abnormal awl hair morphology
Mus musculus (genes given as human orthologs), Harmonizome dataset MPO Gene-Phenotype Associations

any structural anomaly of truncal hairs that are straight, but are shorter than guard hairs, and contain two or more air cells in the medulla (Mammalian Phenotype Ontology, MP_0000400)

Link: http://www.informatics.jax.org/searches/Phat.cgi?id=MP:0000400
Set type: phenotype
Association: gene-phenotype associations from phenotyping studies of knockout mice
Measurement: association by various assays depending on phenotype

Genes (11):
- ATP7A (ATPase copper transporting alpha)
- BRCA1 (BRCA1 DNA repair associated)
- CDKN1A (cyclin dependent kinase inhibitor 1A)
- CORIN (corin, serine peptidase)
- CUX1 (cut like homeobox 1)
- EDAR (ectodysplasin A receptor)
- ETS2 (ETS proto-oncogene 2, transcription factor)
- OVOL1 (ovo like transcriptional repressor 1)
- PKP3 (plakophilin 3)
- SOX18 (SRY-box transcription factor 18)
- SOX2 (SRY-box transcription factor 2)
